Organism: Mus musculus
Source: miEAA, miRBase Seed family mature

microRNAs (1):
- mmu-miR-219c-5p

microRNA set: GACGUCC
